# arsenic trioxide

Organism: Homo sapiens
Source: Harmonizome dataset CTD Gene-Chemical Interactions
Set type: chemical
Association: gene-chemical associations by manual literature curation
Measurement: association by literature curation

Genes (653):
AARS1 ABCA1 ABCB1 ABCC1 ABCC2 ABCC3 ABL1 ABLIM1 ACHE ACO1 ACO2 ACTB ACTR3 ACY1 ADAP1 ADSS2 AFP AFTPH AGPAT2 AGR2 AICDA AIFM1 AKAP9 AKR1B10 AKR1C1
AKR1C2 AKR1C3 AKT1 AKT2 ALDH3A1 ALDH3A2 ALDH3B1 ALDOA AMFR ANKRD2 ANXA1 ANXA2 ANXA2P1 ANXA2P2 ANXA2P3 ANXA3 APAF1 AQP9 AR ARHGAP19 ARID1A ARID4B ARL6IP5 ASL ASPH
ATF4 ATF6 ATF6B ATG5 ATG7 ATP1B1 ATR AURKA B3GNT3 B4GALT5 BACH1 BAD BAK1 BAX BBC3 BCL2 BCL2L1 BCL2L11 BCL2L14 BCR BDNF BECN1 BID BIRC5 BNIP3
BNIP3L BSG BUB1B CALR CAMK2A CAMK4 CANX CAPN1 CAPN2 CAPNS1 CASP1 CASP10 CASP12 CASP3 CASP4 CASP6 CASP7 CASP8 CASP8AP2 CASP9 CAT CAV1 CBL CBR1 CCDC28B
CCL18 CCL2 CCL7 CCN5 CCNA2 CCNB1 CCND1 CCNE1 CCNO CCT2 CCT3 CCT6A CD14 CD34 CD44 CD9 CDC20 CDC25A CDC25B CDC25C CDC27 CDC6 CDH1 CDK1 CDK2
CDK6 CDKN1A CDKN1B CDKN2A CDKN2B CEBPA CEBPB CFL1 CFLAR CHEK1 CHEK2 CHMP1A CHUK CLDN4 CLDN7 CLN3 CNNM4 COL1A1 COPS5 CORO1A CREBBP CRKL CSF2 CSF3 CSTB
CSTF2 CTBP2 CTNNB1 CTNND1 CTSB CTSD CXCL8 CYCS CYP1A1 CYP2J2 CYP3A4 DAXX DBNL DCP2 DDIT3 DDX3Y DLK1 DNAJB1 DNMT1 DNMT3A DNMT3B DPYSL2 DSC2 DSG2 DYRK1A
E2F3 ECH1 ECHS1 ECI1 EEF1A1 EEF1A2 EEF1B2 EEF1D EEF1G EEF2 EGFR EIF2A EIF2S1 EIF3G EIF3I EIF4A1 EIF4A3 EIF4E EIF4EBP1 EIF4G2 ELAVL1 ELF3 EP300 EPB41L1 EPCAM
EPOR ERCC6 ESR1 ETHE1 EVPL F12 F2RL1 F3 F8 FA2H FANCD2 FAS FASLG FBN2 FERMT1 FGF2 FGFR1 FLNB FLT3 FLT4 FN1 FOS FOXM1 FOXO3 FTH1
FTH1P1 FUBP1 FUT3 G3BP2 G6PD GADD45A GALE GALK1 GANAB GAPDH GART GATA1 GATA2 GATA3 GCLC GCNT3 GDE1 GH1 GIPC1 GJA4 GJA5 GJB3 GLI1 GLI2 GLUD1
GMPS GOT1 GPR78 GPRC5A GPX1 GRB7 GSK3B GSR GSTM1 GSTP1 GULP1 GYPA H2AX H3-4 H4C16 HDAC1 HDHD3 HFE HIF1A HIP1R HMGB1 HMGN2 HMOX1 HNRNPH1 HNRNPK
HOMER3 HOXA9 HSF1 HSP90AA1 HSP90AB1 HSP90B1 HSPA1A HSPA1B HSPA4 HSPA5 HSPA6 HSPA8 HSPB1 HTATIP2 HTATSF1 HTR1D HTRA2 ICAM1 ID1 IFI16 IFNA2 IFNB1 IFNG IGF1 IKBKB
IL13 IL1B IL24 IL4 IL6 INPP1 IRF1 IRF3 IRF6 ISG15 ITGA2 ITGAM ITGAX ITGB3 ITGB4 JAK1 JAK2 JARID2 JUN JUNB JUND KCNH2 KEAP1 KIT KITLG
KLF4 KLF5 KLRK1 KPNA2 KRT18 KRT18P44 KRT18P50 KRT19 KRT8 KRT8P12 LAMC2 LAP3 LDHB LGALS1 LHB LIMD2 LLGL2 LPAR2 LSR LTA4H LY6E LYPLA1 LZTFL1 MACF1 MAFF
MALL MAP1LC3A MAP2 MAP2K1 MAP2K2 MAP2K3 MAP2K4 MAP2K6 MAPK1 MAPK11 MAPK14 MAPK3 MAPK7 MAPK8 MAPK8IP1 MAPK9 MAPKAPK2 MBD2 MCL1 MCM4 MCM6 MCM7 ME1 MECOM MGAT4B
MICA MICB MIF MIR15A MIR16-1 MIR203A MIR29A MIR376A1 MIR491 MISP MKNK1 MKNK2 MMP1 MMP14 MMP2 MMP9 MPO MRPL49 MRPS12 MSL2 MST1R MSX2 MT2A MTAP MTF2
MTOR MTR MTUS1 MUC3A MUC3B MUTYH MX1 MYC MYH9 MYO5C MYO9B MYOM1 NANS NASP NCF1 NCF2 NCOA2 NDRG1 NEDD8 NFE2L1 NFE2L2 NFKB1 NFKB2 NFKBIA NFKBIE
NME1 NOL3 NOS2 NOS3 NOTCH1 NPM1 NQO1 NR1H2 NR3C1 NTRK2 NUP37 ODC1 OGG1 OGT OR2F1 P2RY13 P4HTM PARP1 PAWR PCBD1 PCK2 PCM1 PCNA PDCD4 PDIA3
PDPK1 PDXK PGD PIAS1 PIP4K2C PKP3 PLAU PLAUR PLCB4 PLCG2 PLEK2 PLEKHA6 PLEKHG3 PLEKHG6 PLEKHO1 PLG PLLP PLPP2 PLXNB2 PMAIP1 PML PNPO POLDIP2 PPARA PPARG
PPM1D PPP1CB PPP1R26 PPP2CA PPP4C PRAM1 PRDX3 PRDX4 PRKCA PRKCD PRKCE PRKN PROM1 PRR3 PRRC2C PSMA5 PSMB1 PSMB8 PSMC2 PSME3 PSPC1 PTEN PTGS1 PTGS2 PTK6
PTPRC PTTG1 QTRT1 RAB25 RAC1 RAD23B RALA RARA RARB RARG RASSF1 RASSF7 RB1 RBM47 RCHY1 REL RELA RELB RHOD RHOF RIPK1 RNF126P1 RNF4 RPS6 RPS6KB1
RUVBL1 RXRA RYR3 S100A10 S100A14 S100A8 SDC1 SDHA SELP SERPINB2 SERPINB5 SERPINF2 SETDB1 SETMAR SFN SFPQ SH2D3A SH3BGRL SHH SLC22A5 SLC2A1 SLC48A1 SLC4A2 SLC6A2 SLC7A11
SMAD3 SMARCC1 SMO SNAI1 SNAI2 SNRPE SOCS1 SOD1 SOD2 SON SOX2 SP1 SP3 SP4 SPATA20 SPR SQSTM1 SRC SREBF1 STAT1 STAT3 STAT5A STAT5B STK16 STMN1
SUMO1 SUMO2 SYK TAL1 TBX6 TERF1 TERF2 TERT TFRC TGFA TGFB1 TGIF1 TGM2 TH THBD TIMP1 TIMP2 TMBIM1 TMC5 TMEM59L TNF TNFRSF10B TNFRSF1A TNFRSF9 TNFSF10
TNK1 TOP2A TOP2B TP53 TP53AIP1 TP53I11 TP63 TP73 TPD52L1 TPM3 TPT1 TRIM15 TRIM16 TRIM24 TRMT5 TRRAP TSKU TXN TXNRD1 TYMS UBC UBE2I UBQLN1 UGDH ULBP1
ULBP2 ULBP3 UROD USF2 USP48 VAV2 VDAC1 VEGFA VEGFC VIM WARS1 WDR7 WEE1 WT1 WWC1 XBP1 XIAP XPC YTHDF2 YWHAB YWHAG YWHAZ YY1 ZEB1 ZMYM2
ZNF107 ZNF224 ZNF28

Link: http://ctdbase.org/detail.go?type=chem&acc=C006632
